MBP1 (transcription factor MBP1)
Saccharomyces cerevisiae, TFLink, small-scale evidence

Targets (30):
- ATG7 (Atg7p): reverse transcription pcr [Yeastract]; PMID 24170807, 26649943
- HTA2 (histone H2A): array technology/partial DNA sequence identification by hybridization,chromatin immunoprecipitation array,northern blot [Yeastract]; PMID 12399584, 15343339, 16880382, 11206552, 15965243, 24170807
- RNR4 (ribonucleotide-diphosphate reductase subunit RNR4): chromatin immunoprecipitation array,reverse transcription pcr [Yeastract]; PMID 15343339, 24170807, 19094980
- HCM1 (Hcm1p): chromatin immunoprecipitation array,northern blot [Yeastract]; PMID 12399584, 15343339, 16709784, 11206552, 15965243, 24170807
- CDC9 (DNA ligase (ATP) CDC9): tag visualisation by enzyme assay [Yeastract]; PMID 7610042, 24170807
- RNR1 (ribonucleotide-diphosphate reductase subunit RNR1): array technology/partial DNA sequence identification by hybridization,chromatin immunoprecipitation array,chromatin immunoprecipitation assay,northern blot,reverse transcription pcr [Yeastract]; PMID 12399584, 11572776, 15343339, 20385592, 11206552, 15654101 and 5 more
- ATG9 (autophagy protein ATG9): reverse transcription pcr [Yeastract]; PMID 24170807, 26649943
- PCL2 (cyclin PCL2): northern blot [Yeastract]; PMID 24170807, 15965243
- MSB2 (Msb2p): array technology/partial DNA sequence identification by hybridization,northern blot [Yeastract]; PMID 24170807, 16880382, 15965243
- CLB2 (B-type cyclin CLB2): array technology/partial DNA sequence identification by hybridization,northern blot [Yeastract]; PMID 24170807, 16880382, 15965243
- RNR2 (ribonucleotide-diphosphate reductase subunit RNR2): tag visualisation by fluorescence [Yeastract]; PMID 12172964, 24170807
- TOS4 (Tos4p): northern blot [Yeastract]; PMID 24170807, 15965243
- CDC6 (AAA family ATPase CDC6): chromatin immunoprecipitation array,northern blot [Yeastract]; PMID 12399584, 11572776, 1871128, 15343339, 15965243, 24170807
- CLB5 (B-type cyclin CLB5): array technology/partial DNA sequence identification by hybridization,chromatin immunoprecipitation array,chromatin immunoprecipitation assay,electrophoretic mobility shift assay,northern blot [Yeastract]; PMID 12399584, 11572776, 8319908, 15343339, 16709784, 15654101 and 4 more
- RAD54 (DNA-dependent ATPase RAD54): array technology/partial DNA sequence identification by hybridization,tag visualisation by fluorescence [Yeastract]; PMID 24170807, 12172964, 16880382
- ATG32 (mitophagy protein ATG32): reverse transcription pcr [Yeastract]; PMID 24170807, 26649943
- CDC45 (DNA replication initiation factor CDC45): array technology/partial DNA sequence identification by hybridization,chromatin immunoprecipitation array,chromatin immunoprecipitation assay,northern blot [Yeastract]; PMID 12399584, 11572776, 15343339, 20385592, 11206552, 15965243 and 2 more
- MSH2 (mismatch repair ATPase MSH2): tag visualisation by luciferase assay [Yeastract]; PMID 23261051, 24170807
- SPT21 (Spt21p): chromatin immunoprecipitation array,northern blot [Yeastract]; PMID 12399584, 11572776, 15343339, 16709784, 11206552, 15965243 and 1 more
- RAD27 (multifunctional nuclease RAD27): array technology/partial DNA sequence identification by hybridization,chromatin immunoprecipitation array,northern blot [Yeastract]; PMID 12399584, 11572776, 15343339, 20385592, 16709784, 11206552 and 2 more
- ATG1 (serine/threonine protein kinase ATG1): reverse transcription pcr [Yeastract]; PMID 24170807, 26649943
- ATG8 (ubiquitin-like protein ATG8): reverse transcription pcr [Yeastract]; PMID 24170807, 26649943
- ECM1 (Ecm1p): northern blot [Yeastract]; PMID 24170807, 15965243
- POL30 (proliferating cell nuclear antigen): reverse transcription pcr [Yeastract]; PMID 24170807, 19094980
- CDC21 (thymidylate synthase): chromatin immunoprecipitation array,chromatin immunoprecipitation assay,electrophoretic mobility shift assay,northern blot [Yeastract]; PMID 12399584, 11572776, 1871128, 8319908, 15343339, 11206552 and 6 more
- SIM1 (putative glucosidase SIM1): northern blot [Yeastract]; PMID 24170807, 15965243
- PLM2 (Plm2p): chromatin immunoprecipitation array,northern blot [Yeastract]; PMID 24170807, 15343339, 12399584, 15965243
- CWP1 (Cwp1p): northern blot [Yeastract]; PMID 24170807, 15965243
- SWI4 (SBF complex DNA-binding subunit SWI4): chromatin immunoprecipitation array,nuclease assay [Yeastract]; PMID 12399584, 11572776, 15343339, 11206552, 8497280, 24170807
- PUP3 (proteasome core particle subunit beta 3): chromatin immunoprecipitation array,northern blot [Yeastract]; PMID 12399584, 15343339, 11206552, 24170807, 15965243
